Organism: Homo sapiens
Source: Harmonizome dataset COSMIC Cell Line Gene Mutation Profiles
Set type: cell line
Association: gene-cell line associations by mutation of gene in cell line
Measurement: gene mutation by data aggregation

Genes (451):
A2M, ABCA13, ABCA5, ABCC6, ABLIM2, ACMSD, ACVRL1, ADAMTS13, ADAMTS5, ADAMTSL1, ADAR, ADCK1, ADGRB1, ADGRL2, ADGRL3, ADORA2A-AS1, AEBP1, AGMO, AHCY, AKR1B10, ANKIB1, ANO2, ANP32A, APAF1, APEX2,
APLN, APTX, AQP9, ARHGEF17, ARHGEF6, ARMCX1, ARSF, ASTN1, ATM, ATMIN, BAIAP3, BAZ1B, BBS10, BDH2, BLZF1, BRAF, BTK, C2CD3, CACNA2D4, CAD, CALCRL, CALD1, CALR3, CAMTA1, CASP12,
CATSPERT, CCDC87, CCDC88A, CDC123, CDC42BPG, CDC45, CDH26, CDH7, CDH8, CDHR2, CDK10, CDK6, CELSR2, CEP170, CEP85, CHD7, CHPF, CHRDL1, CHST8, CILP2, CLCA4, CLEC4D, CLSTN2, CNBD1, CNKSR2,
COL15A1, COL16A1, COL20A1, COL22A1, COL3A1, COL4A2, COL7A1, CPEB4, CPS1, CRELD1, CRHR1, CSMD1, CSMD3, CST7, CTTNBP2, CYP2F1, CYP2W1, DCAF12L1, DCAF8L1, DCSTAMP, DENND4C, DENND6A, DIAPH1, DIO3, DIP2C,
DISP1, DMD, DNAH11, DNAH2, DNMT3A, DST, EDN3, EPHA3, EPHA6, EPHB1, EVC, F11R, F9, FAHD1, FAM186B, FAM27E5, FAM47B, FASTKD1, FAT3, FBLN2, FBN3, FBXL9P, FBXW11, FCRL2, FCRL5,
FEZ2, FGFR1, FHAD1, FLG, FLT4, FOXD4L1, FOXP2, FRAS1, FREM1, FRMD5, FRMPD2, FTSJ1, FUBP1, GABRA4, GABRA5, GABRB3, GABRE, GAD2, GALNT8, GGT1, GJA8, GLB1L3, GLYATL2, GNA11, GNPAT,
GOLGA4, GP2, GPD1, GRIK3, GRIN2B, GRM5, HAL, HAVCR1, HDAC9, HDLBP, HHAT, HK2, HLA-C, HMMR, HOXA3, HSD3B2, HYAL2, IFT70B, IFT74, IGFN1, INMT, INSC, INSYN2B, IQSEC3, ITGAE,
ITGAX, ITM2A, KANSL1, KCNB2, KCNH2, KCNJ16, KCNMB1, KCNT2, KCTD3, KDM3A, KDM4D, KDM5B, KHSRP, KIAA0408, KIAA1614, KIAA1671, KIF1C, KIF26B, KIF2B, KIRREL3, KLHL14, KLHL15, KMO, KRCC1, KRR1,
KRT83, L3MBTL2, LCE3A, LCT, LGALS7, LHX5, LIMCH1, LOXHD1, LRRC36, MAGEB18, MAGEB2, MAP3K15, MAPK8IP3, MARK4, MASP1, MCM6, MDN1, MGAM, MICAL3, MKRN3, MMP16, MOG, MORC1, MPP1, MPPE1,
MPRIP, MRPL44, MS4A3, MTCH1, MUC12, MUC16, MUC4, MUC6, MUSK, MXD1, MXRA5, MYCT1, MYH1, MYH13, MYH2, MYH4, MYH7B, MYH9, NAP1L2, NBPF10, NBR1, NCAN, NCLN, NCR1, NCR2,
NHLRC2, NID1, NKRF, NLRP13, NLRP4, NMNAT2, NOTCH1, NR2C1, NRAP, NRBP1, NRG3, NRP1, NRXN3, NTM, NUF2, NUP93, NXPE3, OR13C2, OR1I1, OR2A14, OR2AK2, OR2D2, OR4C6, OR4L1, OR51J1,
OR51Q1, OR5B17, OR5H14, OR5J2, OR6K3, OR6N2, OR8K5, OSTM1, OTOF, OVCH1, OVGP1, PAK6, PCDHGA4, PCDHGA9, PCDHGB6, PCM1, PDE1B, PDE4D, PDGFB, PDGFRB, PGGHG, PHKA1, PHLDB2, PHTF2, PIP5K1B,
PKP2, PLB1, POLR2M, POM121L2, POTEC, PPHLN1, PPP1R3F, PPP2R5B, PPRC1, PRG2, PRKAR1A, PRSS1, PRSS42P, PRX, RAB27A, RANBP3, RASGEF1C, RCSD1, REG3G, RELN, RET, RFX4, RGS9, RIPPLY2, RNF185,
RNF213, ROCK1, RPAP1, RPGR, RPP40, RPRD1A, RRH, RRP36, RTKN2, RTL5, RUNX3, SAGE1, SALL2, SALL3, SBF1, SCN2A, SDK1, SESN2, SETD1A, SF3B3, SGCD, SGO2, SGSH, SHANK1, SHOC2,
SIGLEC6, SLC25A27, SLC25A32, SLC41A1, SLC6A14, SLC9C1, SMC5, SMG1, SMR3A, SNAI2, SNAI3, SNAPC5, SNX5, SPATA16, SPATC1, SPEN, SPIB, SPO11, SPRED1, SPRR2B, SPTBN5, SRCAP, SRRM2, SSB, SSTR3,
ST6GALNAC1, STK11, SYNC, SYNE1, SYNE3, SYTL4, TACO1, TAF2, TBC1D10B, TBC1D8B, TCHH, TFR2, THSD7A, TIMD4, TIMM44, TLL2, TMC6, TMEM200A, TNR, TRANK1, TROAP, TRPV4, TRPV5, TRUB2, TTN,
TUBG2, UBE4A, UBR4, UNC13D, UNC5B, UNC5C, USH2A, USP13, USP24, USP30, USP42, USP46, VAV3, VCAN, VIPR2, WDR19, WDR91, WEE2, WHR1, WWC2, XIRP2, YBX1, ZBTB21, ZBTB49, ZC3H12B,
ZC3H12C, ZFAND5, ZFHX4, ZIC3, ZIM3, ZNF208, ZNF23, ZNF253, ZNF28, ZNF280C, ZNF404, ZNF43, ZNF454, ZNF570, ZNF582, ZNF676, ZNF701, ZNF765, ZNF773, ZNF804A, ZNF831, ZNF846, ZP2, ZP4, ZSCAN9,
ZYG11A

Gene set: NCI-H1666
disease: adenocarcinoma; bronchoalveolar carcinoma (lung primary) (Cell Line Ontology, CLO_0008009)
